# peptide antigen assembly with MHC class II protein complex

Organism: Bos taurus
Source: Gene Ontology annotations
Aspect: biological process
Evidence codes: IBA biological aspect of ancestor; IEA electronic annotation

The binding of a peptide to the antigen binding groove of an MHC class II protein complex.

Genes annotated directly (2):
- BOLA-DMB (major histocompatibility complex, class II, DM beta): involved in, IEA
- BOLA-DRA (major histocompatibility complex, class II, DR alpha): involved in, IEA

Genes annotated directly: involved in, IBA (9):
- F1MUR8
- BOLA-DOA (major histocompatibility complex, class II, DO alpha)
- B2M (beta-2-microglobulin)
- A0A3Q1LT19
- BOLA-DRB3 (major histocompatibility complex, class II, DRB3)
- G5E5T5
- BOLA-DQA2 (major histocompatibility complex, class II, DQ alpha 2)
- BOLA-DRB2 (histocompatibility complex, class II, DR beta 2)
- BOLA-DQB1 (MHC class II antigen)

Identifier: GO:0002503
Parent terms: is a peptide antigen assembly with MHC protein complex; part of MHC class II protein complex assembly; part of antigen processing and presentation of peptide antigen via MHC class II
